Organism: Homo sapiens
Source: Harmonizome dataset GO Biological Process Annotations
Set type: biological process
Association: gene-biological process associations from curated gene annotations
Measurement: association by literature curation

Genes (35):
- ACOD1 (aconitate decarboxylase 1)
- BAD (BCL2 associated agonist of cell death)
- CAV1 (caveolin 1)
- CCL2 (C-C motif chemokine ligand 2)
- CD38 (CD38 molecule)
- CLDN4 (claudin 4)
- DSG1 (desmoglein 1)
- DSG2 (desmoglein 2)
- FOS (Fos proto-oncogene, AP-1 transcription factor subunit)
- FOSB (FosB proto-oncogene, AP-1 transcription factor subunit)
- FOSL1 (FOS like 1, AP-1 transcription factor subunit)
- FOSL2 (FOS like 2, AP-1 transcription factor subunit)
- GJB2 (gap junction protein beta 2)
- JUNB (JunB proto-oncogene, AP-1 transcription factor subunit)
- MBP (myelin basic protein)
- NCF2 (neutrophil cytosolic factor 2)
- NCOA1 (nuclear receptor coactivator 1)
- NKX2-2 (NK2 homeobox 2)
- NR1H3 (nuclear receptor subfamily 1 group H member 3)
- OXT (oxytocin/neurophysin I prepropeptide)
- OXTR (oxytocin receptor)
- RAMP2 (receptor activity modifying protein 2)
- RELA (RELA proto-oncogene, NF-kB subunit)
- SPHK1 (sphingosine kinase 1)
- SRC (SRC proto-oncogene, non-receptor tyrosine kinase)
- SREBF1 (sterol regulatory element binding transcription factor 1)
- TACR1 (tachykinin receptor 1)
- TGFB1 (transforming growth factor beta 1)
- TGFB2 (transforming growth factor beta 2)
- TGFB3 (transforming growth factor beta 3)
- THBS1 (thrombospondin 1)
- TLR2 (toll like receptor 2)
- TSPO (translocator protein)
- TXNIP (thioredoxin interacting protein)
- TYMS (thymidylate synthetase)

Gene list: response to progesterone
Any process that results in a change in state or activity of a cell or an organism (in terms of movement, secretion, enzyme production, gene expression, etc.) as a result of a progesterone stimulus. (Gene Ontology, GO_0032570)
Link: http://amigo.geneontology.org/amigo/term/GO:0032570
